Organism: Homo sapiens
Source: Harmonizome
Statements describing functions of genes distilled from biomedical publications

polr1c: POLR1C, POLR1D, TCOF1
  polymerase (RNA) I polypeptide C, 30kDa. The protein encoded by this gene is a subunit of both RNA polymerase I and RNA polymerase III complexes. The encoded protein is part of the Pol core element. Defects in this gene have been associated with Treacher Collins syndrome (TCS). [provided by RefSeq, Mar 2011] (NCBI Entrez Gene Database, 9533)
phosphoacceptor: DLG1, MEF2A, TP53
cov434: HPGD, PTGS2, VDR
  cell line derived from ovary (Cancer Cell Line Encyclopedia)
dpt: DPT, FGA, FGB, FGG
  dermatopontin. Dermatopontin is an extracellular matrix protein with possible functions in cell-matrix interactions and matrix assembly. The protein is found in various tissues and many of its tyrosine residues are sulphated. Dermatopontin is postulated to modify the behavior of TGF-beta through interaction with decorin. [provided by RefSeq, Jul 2008] (NCBI Entrez Gene Database, 1805)
pul2928: CASP1, CDKN1A
labyrinth: FGF3, FURIN
x11betamediated: APBA2, APP
ddah1: APOE, DDAH1, DDAH2
  dimethylarginine dimethylaminohydrolase 1. This gene belongs to the dimethylarginine dimethylaminohydrolase (DDAH) gene family. The encoded enzyme plays a role in nitric oxide generation by regulating cellular concentrations of methylarginines, which in turn inhibit nitric oxide synthase activity. [provided by RefSeq, Jul 2008] (NCBI Entrez Gene Database, 23576)
rasgrp: BCL2L11, RASGRP1, RASGRP3
nonurothelial: CAV1, SLC19A1
xabinding: F10, F2, F5
fam20c: FAM20C, FGF23
  family with sequence similarity 20, member C. This gene encodes a member of the family of secreted protein kinases. The encoded protein binds calcium and phosphorylates proteins involved in bone mineralization. Mutations in this gene are associated with the autosomal recessive disorder Raine syndrome. [provided by RefSeq, Apr 2014] (NCBI Entrez Gene Database, 56975)
xpcb: RAD23A, UBA2, XPC
hba1: HBA1, HBA2
ripk4: DVL2, IRF6, RIPK4
  receptor-interacting serine-threonine kinase 4. The protein encoded by this gene is a serine/threonine protein kinase that interacts with protein kinase C-delta. The encoded protein can also activate NFkappaB and is required for keratinocyte differentiation. This kinase undergoes autophosphorylation. [provided by RefSeq, Jul 2008] (NCBI Entrez Gene Database, 54101)
glu12glu9: ADRA2B, ADRB2, ADRB3
xva: MYH7, MYO15A, MYO6
dithiolethione: MAP3K3, NFKB1
delta6desaturases: FADS1, FADS2
tfnr: EGFR, SNX4, TFRC
ple: GSTM1, GSTP1, GSTT1, U2AF2
antiinsulin: GHR, INS
ccrfcem: ANXA1, HSPA4, SLC29A1, TERT
coach: CC2D2A, RPGRIP1L, TMEM67
achn: CCNG2, CUL5, LARP6, PLXNB1, SPP1, VTCN1
cabp1p5: CABP1, CABP5, PDIA4, TG
xpe: DDB2, TP53
polr3a: POLR3A, POLR3B
  polymerase (RNA) III (DNA directed) polypeptide A, 155kDa. The protein encoded by this gene is the catalytic component of RNA polymerase III, which synthesizes small RNAs. The encoded protein also acts as a sensor to detect foreign DNA and trigger an innate immune response. [provided by RefSeq, Aug 2011] (NCBI Entrez Gene Database, 11128)
alphaketoglutaratedependent: EGLN1, KDM2A, TET1, TET2
pebble: NEDD9, RHOA

Collection: GeneRIF Biological Term Annotations
